GO term: multivesicular body assembly
Species: Mus musculus
Database: Gene Ontology annotations
Description: The aggregation, arrangement and bonding together of a set of components to form a multivesicular body, a type of late endosome in which regions of the limiting endosomal membrane invaginate to form internal vesicles; membrane proteins that enter the internal vesicles are sequestered from the cytoplasm.
Identifier: GO:0036258
Synonyms: multivesicular body biogenesis; MVB biogenesis; MVB formation
Parent terms: is a multivesicular body organization; is a organelle assembly
Aspect: biological process
Evidence codes: IEA electronic annotation; IMP mutant phenotype; ISO sequence orthology; ISS sequence or structural similarity; NAS non-traceable author statement

Genes annotated directly (15):
- Chmp7 (charged multivesicular body protein 7): involved in, NAS PMID:16505166
- Chmp1b2 (charged multivesicular body protein 1B2): involved in, NAS PMID:16505166
- Chmp3 (charged multivesicular body protein 3): involved in, NAS PMID:16505166
- Vps4b (vacuolar protein sorting 4B): involved in, NAS PMID:16505166; IMP (part of late endosomal microautophagy; occurs in dendritic cell) PMID:21238931; IEA
- Chmp4c (charged multivesicular body protein 4C): involved in, NAS PMID:16505166
- Snf8 (SNF8, ESCRT-II complex subunit, homolog (S. cerevisiae)): involved in, ISS; IEA; ISO
- Chmp1b (charged multivesicular body protein 1B): involved in, NAS PMID:16505166
- Chmp2a (charged multivesicular body protein 2A): involved in, NAS PMID:16505166
- Chmp1a (charged multivesicular body protein 1A): involved in, NAS PMID:16505166
- Chmp5 (charged multivesicular body protein 5): involved in, NAS PMID:16505166
- Chmp4b (charged multivesicular body protein 4B): involved in, NAS PMID:16505166
- Chmp2b (charged multivesicular body protein 2B): involved in, NAS PMID:16505166
- Vps4a (vacuolar protein sorting 4A): involved in, NAS PMID:16505166; IMP (part of late endosomal microautophagy; occurs in dendritic cell) PMID:21238931; IEA
- Chmp6 (charged multivesicular body protein 6): involved in, NAS PMID:16505166
- Rab11a (RAB11A, member RAS oncogene family): involved in, IEA; ISO

Genes annotated directly: involved in, IEA (4):
- Stam (signal transducing adaptor molecule (SH3 domain and ITAM motif) 1)
- Stam2 (signal transducing adaptor molecule (SH3 domain and ITAM motif) 2)
- Vps37b (vacuolar protein sorting 37B)
- Vps37c (vacuolar protein sorting 37C)

Complexes and other annotated entities (3):
- ESCRT-III complex, variant Chmp1b1: involved in, NAS PMID:16505166
- VPS4A/B complex: involved in, NAS PMID:16505166
- ESCRT-III complex, variant Chmp1b2: involved in, NAS PMID:16505166
